Organism: Homo sapiens
Source: Rat Genome Database disease ontology annotations
Evidence codes: IAGP association of genotype and phenotype

Genes annotated directly (1):
- SUFU (SUFU negative regulator of hedgehog signaling): IAGP from ClinVar; IAGP from OMIM; IAGP from ClinVar PMID:25741868; 1 more

Disease: Joubert syndrome 32
A Joubert syndrome that has material basis in homozygous mutation in the SUFU gene on chromosome 10q24.
Identifier: DOID:0080278
Synonyms: JBTS32
Parent terms: is a Joubert syndrome
